GO term: anterior commissure morphogenesis
Species: Homo sapiens
Database: Gene Ontology annotations
Description: Generation of a long process of a CNS neuron, that carries efferent (outgoing) action potentials from the cell body in one half of the cerebral cortex towards target cells in the contralateral half. This axonal process is a member of those that make up the anterior commissure, a small midline fiber tract that lies at the anterior end of the corpus callosum.
Identifier: GO:0021960
Parent terms: is a central nervous system projection neuron axonogenesis; part of telencephalon development
Aspect: biological process
Evidence codes: IEA electronic annotation; ISS sequence or structural similarity

Genes annotated directly (3):
- DRAXIN (dorsal inhibitory axon guidance protein): involved in, IEA
- NFIB (nuclear factor I B): involved in, ISS; IEA
- TSKU (tsukushi, small leucine rich proteoglycan): acts upstream of or within, ISS
